# GOBP_POSITIVE_REGULATION_OF_MUSCLE_ADAPTATION

Organism: Homo sapiens
Source: MSigDB 2026.2.Hs, GO biological process

positive regulation of muscle adaptation

Members (12):
- APLNR (apelin receptor)
- FOXO3 (forkhead box O3)
- MIR17 (microRNA 17)
- MIR199A1 (microRNA 199a-1)
- MIR208A (microRNA 208a)
- MIR20A (microRNA 20a)
- MIR214 (microRNA 214)
- MIR34B (microRNA 34b)
- MIR34C (microRNA 34c)
- MYMK (myomaker, myoblast fusion factor)
- MYOG (myogenin)
- TRPC3 (transient receptor potential cation channel subfamily C member 3)

Exact source: GO:0014744
